# Exosc4

Organism: Mus musculus
Source: miEAA, NPInter mature

microRNAs (8):
mmu-miR-291a-3p, mmu-miR-302a-3p, mmu-miR-185-5p, mmu-miR-294-3p, mmu-miR-453, mmu-miR-302d-3p, mmu-miR-488-3p, mmu-miR-302b-3p
